Set: ZR751 BREAST
Species: Homo sapiens
Database: Enrichr library Cancer Cell Line Encyclopedia
Set type: genes highly expressed in a cancer cell line relative to other lines
Resource: https://portals.broadinstitute.org/ccle/home

Genes (186):
TRPS1, GGPS1, C1orf220, FMO9P, PHEX, C2orf72, C17orf67, HPX, ODR4, TNNI3, VTCN1, ATP6V1B1, SERHL2, LOC100507378, CYP4Z2P, HID1, AGR3, PRLR, CYP4B1, LOC100506046, LOC283483, BLZF1, OAZ3, CNTN3, MUCL1,
PP12719, MALRD1, LOC100505666, DYNLRB2, INSYN1, LOC100128511, BPIFB1, RAD9A, FAM66C, AZGP1, GREB1, LOC100652995, LOC100505938, C1orf35, BPNT1, KIFC2, NR2E3, CRISP3, LINC00052, CNTD1, PIP, ALG13, BCAS1, LOC100131347, ZBTB42,
BRINP3, MYRFL, ARFIP2, SPTSSB, FSIP2, PAX7, ALDH3B2, LOC100506354, LOC100507423, LRRC31, ABCA12, LOC145663, TFF1, RERG, RPS6KB2, SCGB2A2, DSCAM-AS1, CRYM, MRPL55, LRRC23, CLTC-IT1, IL1RAPL2, WDR26, PP2D1, PARD6A,
CNIH4, PXMP4, PLEKHS1, SYT12, SRARP, KCNK15, LOC92659, ACOT6, FAM47A, PSMA2, RAB26, LOC100507077, TMEM134, SCUBE2, HEATR4, TMEM86A, TFAP2B, EFNA3, C9orf152, SPDEF, CLIC6, ESR1, RUSC1, LRRC75B, THRSP,
RBM20, LOC100507321, ZMAT1, PYDC1, TDO2, LOC100506195, BPI, MAB21L4, KLRF1, ZFYVE19, LRRC37A3, SLC25A18, IFITM10, RIIAD1, HCN3, CYP2B7P, GUK1, PRSS27, FOXA3, XK, PGR, ZNF687, CORO1B, MMEL1, SLC39A6,
NCCRP1, CREB3L4, DNASE1, LRRK2, LINC01588, SULT1A2, ANTKMT, ADGRV1, ABCC11, KL, TEX19, PEX11A, SCGB1D2, DEGS2, PLIN1, LOC219347, CATSPERB, LMTK3, LOC100506813, SUSD4, CAPN9, SCGB2A1, SLC26A3, LOC440335, SYCE1L,
C8orf34, APOD, SLC5A9, CCT6B, ABCC12, LOC284294, PP14571, COPS9, OTOR, ITPK1-AS1, DENND1B, LOC100505942, PLEKHA8, BTBD8, FLJ38379, PRR15L, DDX59, PPP2R5A, KATNAL2, TLR5, LOC100652860, ELP2, MBD2, GPC5, NVL,
TOP6BL, GP6, FBXO15, PRODH, SHOC2, MB, ANKRD13D, FOXI1, KREMEN2, NENF, ZP2
